# Cornelia de Lange syndrome 6

Organism: Homo sapiens
Source: Alliance of Genome Resources disease annotations
Evidence codes: IAGP association of genotype and phenotype

A Cornelia de Lange syndrome characterized by malformations affecting multiple systems that has material basis in heterozygous mutation in the BRD4 gene on chromosome 19p13.

Associated genes (1):
- BRD4 (bromodomain containing 4): implicated, IAGP

Identifier: DOID:0060970
Synonyms: CDLS6
Parent terms: is a autosomal dominant disease; is a Cornelia de Lange syndrome
